# nodal signaling pathway (GO:0038092)

Organism: Danio rerio
Source: FishEnrichr library GO Biological Process GeneRIF Predicted zscore
Set type: genes predicted for the term from their co-expression with genes already linked to it

Genes (133):
- tdgf1 (teratocarcinoma-derived growth factor 1)
- desi2 (desumoylating isopeptidase 2)
- rarab (retinoic acid receptor, alpha b)
- cdt1 (chromatin licensing and DNA replication factor 1)
- lft2 (lefty2)
- unga (uracil DNA glycosylase a)
- mych (myelocytomatosis oncogene homolog)
- bmp2b (bone morphogenetic protein 2b)
- aplnrb (apelin receptor b)
- vangl2 (VANGL planar cell polarity protein 2)
- snw1 (SNW domain containing 1)
- tbp (TATA box binding protein)
- vrtn (vertebrae development associated)
- grhl3 (grainyhead like transcription factor 3)
- etv5b (ETS variant transcription factor 5b)
- tjp3 (tight junction protein 3)
- ezh2 (enhancer of zeste 2 polycomb repressive complex 2 subunit)
- slc16a1b (solute carrier family 16 member 1b)
- tor1 (torsin family 1)
- sae1 (SUMO1 activating enzyme subunit 1)
- cenpw (centromere protein W)
- pias4a (protein inhibitor of activated STAT, 4a)
- rbpja (recombination signal binding protein for immunoglobulin kappa J region a)
- mapk14a (mitogen-activated protein kinase 14a)
- chd7 (chromodomain helicase DNA binding protein 7)
- eif4ebp3l (eukaryotic translation initiation factor 4E binding protein 3, like)
- stm (starmaker)
- gdf9 (growth differentiation factor 9)
- sall4 (spalt-like transcription factor 4)
- her5 (hairy-related 5)
- fgfr1a (fibroblast growth factor receptor 1a)
- elavl1a (ELAV like RNA binding protein 1a)
- prmt6 (protein arginine methyltransferase 6)
- rac1a (Rac family small GTPase 1a)
- esco2 (establishment of sister chromatid cohesion N-acetyltransferase 2)
- cdk2 (cyclin dependent kinase 2)
- irx7 (iroquois homeobox 7)
- tmprss4a (transmembrane serine protease 4a)
- elovl7b (ELOVL fatty acid elongase 7b)
- ctnna1 (catenin alpha 1)
- snu13b (SNU13 homolog, small nuclear ribonucleoprotein b (U4/U6.U5))
- ssrp1a (structure specific recognition protein 1a)
- dharma (dharma)
- nanog (nanog homeobox)
- cdh1 (cadherin 1, type 1, E-cadherin (epithelial))
- uhrf1 (ubiquitin-like with PHD and ring finger domains 1)
- vgll4l (vestigial like 4 like)
- dtl (denticleless E3 ubiquitin protein ligase adapter)
- arf5 (ADP-ribosylation factor 5)
- dkk1b (dickkopf WNT signaling pathway inhibitor 1b)
- ncaph (non-SMC condensin I complex, subunit H)
- etv4 (ETS variant transcription factor 4)
- id1 (inhibitor of DNA binding 1, HLH protein)
- sp5l (Sp5 transcription factor-like)
- lft1 (lefty1)
- tbxta (T-box transcription factor Ta)
- cyp26a1 (cytochrome P450 family 26 subfamily A member 1)
- cfdp1 (chromatin remodeling protein CFDP1)
- pip5k1aa (phosphatidylinositol-4-phosphate 5-kinase, type I, alpha, a)
- foxi1 (forkhead box i1)
- dkc1 (dyskerin pseudouridine synthase 1)
- caprin2 (caprin family member 2)
- tnpo2a (transportin 2a)
- klf17 (KLF transcription factor 17)
- chd8 (chromodomain helicase DNA binding protein 8)
- hdac1 (histone deacetylase 1)
- galnt3 (UDP-N-acetyl-alpha-D-galactosamine:polypeptide N-acetylgalactosaminyltransferase 3 (GalNAc-T3))
- sass6 (SAS-6 centriolar assembly protein)
- dhx16 (DEAH-box helicase 16)
- fbl (fibrillarin rRNA 2'-O-methyltransferase)
- pou5f3 (POU domain, class 5, transcription factor 3)
- foxh1 (forkhead box H1)
- wee1 (WEE1 G2 checkpoint kinase)
- snai1a (snail family zinc finger 1a)
- fgf3 (fibroblast growth factor 3)
- pcna (proliferating cell nuclear antigen)
- ctnnb2 (catenin, beta 2)
- asz1 (ankyrin repeat, SAM and basic leucine zipper domain containing 1)
- her1 (hairy-related 1)
- ncapd2 (non-SMC condensin I complex, subunit D2)
- foxa3 (forkhead box A3)
- apela (apelin receptor early endogenous ligand)
- vox (ventral homeobox)
- her7 (hairy and enhancer of split related-7)
- aurka (aurora kinase A)
- gspt1l (G1 to S phase transition 1, like)
- epb41l5 (erythrocyte membrane protein band 4.1 like 5)
- pnrc2 (proline-rich nuclear receptor coactivator 2)
- ctcf (CCCTC-binding factor (zinc finger protein))
- cdk9 (cyclin dependent kinase 9)
- sox3 (SRY-box transcription factor 3)
- ftr82 (finTRIM family, member 82)
- sox11b (SRY-box transcription factor 11b)
- cnot8 (CCR4-NOT transcription complex, subunit 8)
- akap12b (A-kinase anchoring protein 12b)
- brd2a (bromodomain containing 2a)
- plrg1 (pleiotropic regulator 1)
- ccne1 (cyclin E1)
- smarca4a (SWI/SNF related BAF chromatin remodeling complex subunit ATPase 4a)
- metap2b (methionyl aminopeptidase 2b)
- ttk (ttk protein kinase)
- pak4 (p21 protein (Cdc42/Rac)-activated kinase 4)
- elavl2 (ELAV like RNA binding protein 2)
- smad5 (SMAD family member 5)
- bmp7a (bone morphogenetic protein 7a)
- slc43a1a (solute carrier family 43 member 1a)
- sox32 (SRY-box transcription factor 32)
- cdc25b (cell division cycle 25B)
- rad21a (RAD21 cohesin complex component a)
- rap1aa (RAP1A, member of RAS oncogene family a)
- sox19a (SRY-box transcription factor 19a)
- ccnd1 (cyclin D1)
- wnt11 (wingless-type MMTV integration site family, member 11)
- lpar2b (lysophosphatidic acid receptor 2b)
- racgap1 (Rac GTPase activating protein 1)
- wnt8a (wingless-type MMTV integration site family, member 8a)
- chrd (chordin)
- ror2 (receptor tyrosine kinase-like orphan receptor 2)
- tbx16 (T-box transcription factor 16)
- ddx39ab (DExD-box helicase 39Ab)
- acvr1l (activin A receptor, type 1 like)
- nipblb (NIPBL cohesin loading factor b)
- irag2 (inositol 1,4,5-triphosphate receptor associated 2)
- nucleolin (nucleolin multifunctional protein)
- asb11 (ankyrin repeat and SOCS box containing 11)
- hcfc1a (host cell factor C1a)
- gsc (goosecoid)
- avd (avidin)
- has2 (hyaluronan synthase 2)
- dvl2 (dishevelled segment polarity protein 2)
- anln (anillin, actin binding protein)
- nolc1 (nucleolar and coiled-body phosphoprotein 1)
- ddx27 (DEAD-box helicase 27)
